Relations of Homo sapiens RERE in MSigDB transcription factor motif sets, through Pathway Commons

RERE has its expression controlled by AR; CEBPA; CUX1; DBP; E4F1; EGR2; FOXA1; GATA1; HNF1A; JUN; KAT2B; LEF1; MAZ; MECOM; NF1; NR3C1; ONECUT1; PGR; POU6F1; RREB1; SOX5; SOX9; SRF; TCF4.